# UV-sensitive syndrome 3

Organism: Homo sapiens
Source: GenCC gene-disease validity submissions

Genes (1):
- UVSSA (UV stimulated scaffold protein A): strong (autosomal recessive, Labcorp Genetics (formerly Invitae)) PMID:22466610; definitive (autosomal recessive, G2P); strong (autosomal recessive, PanelApp Australia) PMID:31421932

Identifier: MONDO:0013834
